Set: cell morphology variant WBPhenotype:0000533
Species: Caenorhabditis elegans
Database: WormEnrichr library Phenotypes WormBase 2018
Set type: genes associated with a phenotype

Genes (10):
cul-4, egl-38, F55C7.2, gld-1, lin-11, nfm-1, pst-1, sas-5, unc-53, unc-73
